Gene set: hsa-miR-497-5p
Species: Homo sapiens
Database: Harmonizome dataset MiRTarBase microRNA Targets
Link: http://mirtarbase.mbc.nctu.edu.tw/php/detail.php?mirtid=MIRT006785
Set type: microRNA
Association: target gene-microRNA associations from low-throughput or high-throughput microRNA targeting studies
Measurement: association by data aggregation

Genes (11):
- ALDH9A1 (aldehyde dehydrogenase 9 family member A1)
- ATXN7L3B (ataxin 7 like 3B)
- BRD1 (bromodomain containing 1)
- DESI2 (desumoylating isopeptidase 2)
- EEF1A1 (eukaryotic translation elongation factor 1 alpha 1)
- H3C10 (H3 clustered histone 10)
- H3C15 (H3 clustered histone 15)
- IGF1R (insulin like growth factor 1 receptor)
- MAP2K1 (mitogen-activated protein kinase kinase 1)
- PANK2 (pantothenate kinase 2)
- TCEA1 (transcription elongation factor A1)
